GO term: positive regulation of smooth muscle cell migration
Species: Sus scrofa
Database: Gene Ontology annotations
Description: Any process that activates, maintains or increases the frequency, rate or extent of smooth muscle cell migration.
Identifier: GO:0014911
Parent terms: is a regulation of smooth muscle cell migration; is a positive regulation of cell migration
Regulates: positively regulates smooth muscle cell migration
Child terms with annotated genes: positive regulation of smooth muscle cell chemotaxis (3); positive regulation of vascular associated smooth muscle cell migration (3)
Aspect: biological process
Evidence codes: IBA biological aspect of ancestor; IEA electronic annotation

Genes annotated directly (3):
- VTN (vitronectin): involved in, IEA
- PDGFRB (platelet derived growth factor receptor beta): involved in, IBA; IEA
- PDGFB (platelet derived growth factor subunit B): involved in, IEA

Further genes annotated to more specific terms (5):
DOCK5, AIF1, ADAMTS1, MDK, GJA1
